# UDP-glucuronate decarboxylase activity

Organism: Rattus norvegicus
Source: Gene Ontology annotations
Aspect: molecular function
Evidence codes: IBA biological aspect of ancestor; IDA direct assay; IEA electronic annotation; ISO sequence orthology

Catalysis of the reaction: H+ + UDP-alpha-D-glucuronate = CO2 + UDP-alpha-D-xylose.

Genes annotated directly (1):
- Uxs1 (UDP-glucuronate decarboxylase 1): enables, IDA PMID:11877387; IEA; IBA; ISO

Identifier: GO:0048040
Synonyms: UDP-glucuronic acid decarboxylase activity
Parent terms: is a carboxy-lyase activity
